DTYMK
Homo sapiens, Harmonizome dataset Pathway Commons Protein-Protein Interactions

deoxythymidylate kinase (thymidylate kinase).  (NCBI Entrez Gene Database, 1841)

Link: http://www.ncbi.nlm.nih.gov/gene/1841
Set type: interacting protein
Association: protein-protein associations from low-throughput or high-throughput protein-protein interaction data
Measurement: association by data aggregation

Genes (1125):
ANLN, YLPM1, BTAF1, EXOSC6, SND1, CBS, CAPZA2, RBM17, RPN1, PPIB, SEPTIN11, RUVBL2, PLK1, DUSP23, ARF5, PUS7, MEPCE, WDR11, LENG9, CAPZA1, MCAM, CAND1, A1CF, PAICS, PTBP2,
RALY, CCT2, POLR3D, SCAF8, TRIM25, CDC27, HSPD1, TPM3, MGME1, PTBP1, VPS33A, KRAS, RPS2, TRMT112, NELFE, MAP4, ARRB1, ITGB5, AGR2, ARCN1, NOLC1, PFKFB2, NSUN5, NCAPH, SYNCRIP,
DYNC1I2, RABL6, MRE11, RAB5C, CPSF6, UPF2, MCM5, ERH, PPFIA1, HSP90AB1, FNTB, ZC3HC1, VPS36, SARNP, ARHGEF10L, RACK1, CIRBP, SCCPDH, NACA, NACC1, MRPS2, RPL5, UBQLN1, RAB14, CNOT1,
DNAAF5, HMGB3, DDX42, HNRNPA3, MSN, CDH1, ARF4, FUS, RAB1A, SEPTIN9, LARS1, B3GAT3, HSPA5, GAR1, MARCKS, TPX2, SNAPC4, BUB1, RPS18, RBM14, RDX, RAB11A, EXOSC10, SPATS2L, EDC4,
NMT1, CDC42, TCP1, IQGAP2, PATL1, DDX41, PRPF3, LGALS4, ETV6, RPL38, SF3A1, RTRAF, TIAL1, KANSL1, PEG3, TMEM33, MAP7, FANCD2, SFPQ, CFL1, RCOR1, PLEC, MROH1, SNRNP70, DOCK5,
CDC23, STAT1, GATAD2A, SNAPIN, CKAP5, EXOC4, BRD4, SHC1, EWSR1, SDCBP, PRP4K, LSM7, NAP1L1, PHB1, ACTA2, HSDL2, CSDE1, OSBP, RPS26, RAB11B, RANGAP1, MACF1, HSPA9, TMOD2, SFXN1,
CNOT9, SENP3, LIG3, IQGAP1, RFC1, EIF2B4, POLR2E, RBBP4, ACP1, EIF3M, NRG1, PDCD10, AP2B1, RPS11, PSMC4, CPT1A, NOP9, ORC3, TWF1, ZRANB2, DCTN2, TLN1, GLMN, DEPDC7, COPB2,
SPEN, NFKB2, MTHFD1, PARVB, PHGDH, ERCC6L, SETX, CHD1L, SYNE1, HEXIM2, RTCB, TUBGCP2, KPNA2, SSRP1, EIF4G2, COG6, PRCC, EPCAM, WDR18, SRSF2, RSL1D1, AKT1, CHMP2A, PLLP, PSMD13,
HNRNPF, FEN1, HSPA1B, FBL, TRUB1, EXOSC7, GOLGB1, SNRPD1, PYGB, RFC3, HIC2, NUCLEOLIN, NAA15, SMC2, PFKL, RPS12, PRRC2A, SYNGR2, ZNF638, YTHDF2, ERAL1, SNX5, EFHD2, SRSF5, SEC23A,
SUPT16H, EEF1A1, ELF2, GULP1, UBE2M, GET3, RPL31, RPP30, COPZ1, EIF2S1, XRCC5, HEXIM1, PRKDC, RNF130, BCAS2, LSM14A, PEG10, H1-5, LAP3, CHMP4B, PRPF8, SRP68, COPS7A, RBM15, SSBP1,
CLINT1, RRP12, DECR2, MYO15B, PITPNB, PRPF19, ACLY, SRP9, FHOD1, RAB12, RPL23A, SLC25A11, STAT3, RPS17, CSE1L, LUC7L2, KIF21A, MRPS9, SNRPE, COPS3, COPG2, SLC2A14, TMOD3, FLNC, RPL36A,
MX1, RAC2, EIF4A1, GNAS, DOCK8, RUVBL1, RAD50, ACTL6A, PKM, ERI1, EIF2D, SEPTIN7, DDX17, LRRC59, RPS4X, SEC22B, SMN2, ARF1, DIS3L2, DNM1L, RPLP0, H1-4, ZNF787, CNOT3, PSMC1,
BCLAF1, SFI1, TMPO, STK24, EFTUD2, XRN2, CCT4, DDX19B, SLC25A5, PIP4K2C, EIF4H, PABPN1, SMU1, EIF3I, CHEK1, ILF2, SRP14, KHSRP, CCT7, DECR1, SAR1A, DDX39B, CHERP, UBE2N, UBN1,
COPS6, IPO4, MYL6, RBM45, EIF4A2, ARL1, NUDC, TSLIG2, COASY, G3BP2, HSPA6, PTPN9, UBAP2L, ARF3, LYZ, CDCP1, SLIRP, CWC15, SUGT1, HNRNPA2B1, ARHGAP1, MYBBP1A, USP24, MED4, SNRNP200,
CAPRIN1, CDKN2AIP, RBM3, ATP6V1B2, MYO18A, FUBP1, LRRC40, MED16, MARCKSL1, DDX55, G6PD, PFKP, MAGEE2, RAMAC, LGALS3, ARGLU1, MARS1, EIF3E, PTCD1, POLR3C, DDX19A, ELAVL1, PCNA, POP5, PPP1CA,
ST13P4, RBM7, TFRC, ARFIP1, ARFGEF2, KIF2C, PRKCA, ACTN1, POLR3E, RNASEH1, NOB1, TPD52L2, PBXIP1, PGAM1, CNOT12, DDX54, MTA3, USO1, TUBA4A, RHOB, KIF5B, RPS9, ANXA11, RPL26, AKAP8,
ANAPC1, COPG1, NUP93, LAS1L, PFKM, ASPH, EPS8L2, FASTKD2, SMARCE1, CLTCL1, HNRNPD, SCRIB, MIF, SMARCD1, CD9, PDF, KNL1, CAPZB, AGPS, TNPO1, CUL4A, FNTA, PSMD11, MPHOSPH10, DDX1,
DNM2, DIDO1, USP10, LASP1, RBM42, SNX2, HNRNPH1, KIF11, DDX21, UPF1, TUBG1, RFX5, HNRNPAB, PLS1, NTPCR, PSMD3, COBLL1, GEMIN6, RAD18, LSM3, SF3B1, MYH14, HSP90B1, BUB3, BRD7,
HKDC1, NIPSNAP2, ACTB, EML4, SPTAN1, VPS35, INTS8, NBN, ALDH1B1, HSD17B4, ARHGEF2, RAN, IWS1, SMARCC1, LSM1, CAMK2G, LMNA, MATR3, FCHO2, SRSF7, FLNA, ACACA, TP53I3, SF3A3, EPB41L2,
RBM22, AIP, GTF2B, RFX1, PPM1D, BZW2, MED12L, HSPB1, CAPG, HNRNPA0, DDB1, TFPI, RCC2, TRMT6, RBMX, MVP, CLTC, GTPBP1, CCNB1, MYH11, TRIM28, SF3B2, SMARCAD1, RRAS, PTER,
UCK2, PLCB3, NAA38, ITGA2, EIF3C, ARID1A, WDR33, MRPS18B, LIN28B, FANCI, NIPSNAP1, TPT1, XPO1, RACGAP1, CES2, ORC2, GMPS, PPP2R1A, SMC4, PSTPIP2, PUF60, TALDO1, GSDME, EIF3F, DBR1,
HSPA12A, EEF1E1, CARD10, DARS1, MYL6B, FUBP3, DAZAP1, FAF1, RNMT, H1-0, MDN1, EPPK1, IPO9, SGPL1, PARP1, RPL35, PDS5A, ACTR2, CST4, RPL26L1, COPS8, CCDC22, SERBP1, DYNC1LI1, INTS6,
NELFB, SDAD1, ELP1, HADHB, LSM6, TAGLN2, THAP1, EMG1, TLN2, KIF4A, MAP2K4, SLC7A1, SRP72, UBE2O, SERPINB1, NONO, LBR, PNN, NUDT21, SNRNP40, EHD4, PSMD2, CCDC59, TBC1D4, RECQL,
CHD8, COPB1, SREK1, ITGA3, ITGA6, HSD17B7, SPTBN1, RPL13, TUBGCP4, ANXA7, RNF32-DT, AIMP1, UBC, AP3S1, ROCK2, HNRNPU, PAK4, ACADVL, CUL1, TRA2B, ACSS2, SUB1, XPO5, RBBP5, RPS6,
MAPK1, MYO6, CCT6A, RPL8, NCKAP1, G3BP1, C19orf53, MED12, SGTA, VHL, LSM14B, XPOT, SNRPA, RAC1, SRRT, SERPINB6, POLRMT, CTNNA1, SRPK1, DYNC1LI2, ADNP, CDC5L, KARS1, GNE, UCHL5,
SART1, TOMM34, CDC20, POLR1C, ACSL4, MRPS23, MVB12A, GCN1, DRG1, DNAJA1, PRPF31, RXRB, SMARCB1, SSUH2, SHMT2, BPNT1, GNPAT, NRF1, DSTN, ECT2, RPS13, LTN1, DMAP1, MPG, SF3B3,
KHDRBS1, GAPDH, CLIC1, ESYT1, RAB6A, BUD23, NDC80, PSPC1, RFC2, PIGS, CYTH2, DKC1, IGF2BP1, RPL17, ELMO1, CLASP1, RIF1, HDAC2, RANBP2, NPM1, RPL22, CNBP, NSUN2, AP1B1, GPA33,
RPS24, EIF5B, DSP, MTREX, DDB2, DPY30, VPS33B, SNRPD2, DHX9, HMGB2, SCP2, RPS29, CCT8, SLC2A1, GPN1, PATZ1, RPN2, HIRA, TNFAIP2, TUBA1C, CCT5, NEDD4, TRRAP, NSF, UBL4A,
RALB, HNRNPR, ETF1, HLA-A, DDX47, KDM1A, H3-3A, TBL1XR1, DDX39A, NUDT4, TOX4, DNAJC9, PSMC6, YWHAE, XRCC1, RPS10, FDFT1, INTS3, ITGAV, SRSF11, LSM2, FERMT1, TARDBP, POTEE, LAMP1,
KLC4, EIF3B, SNX12, CYFIP1, RFC5, NF1, EXOSC5, PRDX1, ALKBH5, ENO1, DDX3X, CCT3, PELO, TSLIG3A, PSMD12, TOMM70, ACBD5, WASHC4, COPS2, CPSF1, HDLBP, MYO1E, ZC3H15, RPL24, LRRC1,
POLD1, PDCD6, UBA1, CPSF2, RPS7, PTGES2, SLC25A24, COG4, ACTG1, MAP2K7, AURKB, VIM, COPS7B, TAF5L, DDX3Y, UMPS, ITPK1, RPS3, ALYREF, MYO1B, STAG2, PHACTR4, H1-2, CTNNB1, HELLS,
DDX5, INTS1, RFC4, PCBP2, TRIM21, CPSF3, EPB41L1, SEPTIN2, MELK, NUP155, PKN2, EXOSC4, USP39, UBQLN2, BRD2, HNRNPLL, RPS6KA4, VAC14, MTHFD1L, PSMC3, UBE2S, RBM12, RPS23, SCYL2, BID,
MSH6, H4C6, TIA1, STRN3, SIN3A, AUH, CALD1, ENAH, BYSL, CDK1, HMGB1, IARS1, DIAPH1, SEH1L, ARHGDIB, TXN, NCAPD2, NAT10, ABCF3, ANAPC7, TPD52, ANAPC2, SRSF1, CUL2, PDZD8,
SF3A2, PTBP3, SHROOM3, MPP2, GTF3C2, TAF15, CSTA, ACTR1A, CMYA5, LPCAT2, RPS4Y2, AFG2A, POLR3A, HNRNPM, CPSF7, LIMS1, ATP6V1H, CD63, NXF1, KNTC1, STAB1, IGF2BP2, SLC25A3, CSTF3, ILF3,
TSLIG3B, RPS25, ATIC, SUPT5H, SMC3, HNRNPL, CDK9, HNRNPH3, MAD1L1, RAB5B, SNW1, HLA-B, TTC39B, ZC2HC1A, RSU1, EPRS1, HADHA, EXOC7, CYTH1, IPO7, LUC7L, HSP90AA1, ARF6, PUM1, BZW1,
API5, RARS1, EIF2S3, PTTG1IP, AP2A2, U2AF2, NSDHL, CNOT10, RPS14, DDX6, RPS8, SMARCC2, SQOR, FASN, XRCC6, SMC1A, SNRPB2, KPNB1, SRRM1, MARK2, MAPRE1, PICALM, COPS5, BAZ1A, VTA1,
SMG1, FXR1, ETHE1, TFAM, STXBP5, MUC13, SRSF3, TRMT61A, AHNAK, SUMO1, ACSL3, SRP54, REPS1, LRPPRC, AIMP2, FIG4, ARHGEF1, GTF2E2, PSMD1, SRSF4, HNRNPA1, NIPBL, ITGB4, MYL12B, OXSR1,
YTHDF3, PLA2G4A, SET, NUF2, MCM3, EHMT1, MYH9, EIF4A3, XPO7, PDLIM7, ARHGAP8, GRSF1, TMEM214, SNRPD3, CASP3, TRIP13, CDC16, PLIN3, GTF3C5, ATP1B3, FAR2, STRAP, ZC3H4, GPS2, HAUS7,
DIS3, ANXA1, EPB41L3, IK, PECR, GUF1, MYO1A, YEATS4, NIBAN2, GDI1, DDX18, GNB3, MYO1F, CNN2, PPIA, PARVA, VPS51, ZW10, MICU1, ANPEP, LDHA, COPA, BRD8, RAB15, PPP1R10,
TPR, NPLOC4, U2SURP, CLTA, TUBB, NCOR1, C11orf58, HLTF, TMEM109, EIF4G1, RBBP7, USP7, ATP1A1, UNC45A, RPS28, WRNIP1, CYTH3, RBM19, PABPC1, SLC1A5, MAPK8, DHX15, IGF2BP3, PLEK2, U2AF1,
HLA-H, SNRPA1, ECPAS, ANXA2, CUL3, PLRG1, ASAH1, MOGS, COPS4, ZBTB7C, GEMIN4, TRMT61B, HNRNPDL, RPS6KB2, ERCC1, IQGAP3, THRAP3, HNRNPUL1, SMCHD1, PHLDB1, COG1, OLA1, DUS3L, RPL3, RAB10,
CDC73, EIF2S2, EXOC5, HNRNPK, VSNL1, NFATC2IP, TUBB4B, CTNND1, EIF3A, STARD10, UBXN1, MAPK3, SRSF6, MYL12A, ADD1, TSG101, ABCF1, PDIA3, MYO1C, FMR1, TANC2, HUWE1, POLR2H, EHD1, PRPF6,
ACTN4, MINPP1, NOA1, FLNB, ASF1A, RHEB, FN1, PLCD3, PRPS2, PES1, RNF17, QARS, CHCHD1, GEMIN5, MSH2, HNRNPC, NUP107, MTA2, HDAC1, TRMT1L, SMARCA5, PNKP, PSMC5, EIF4B, RBM27,
TSPAN8, EXOC2, BAG6, TBL2, RBM39, ERAP1, TRAP1, HBS1L, CD44, EZR, TKFC, ACSL5, RANBP1, LMO7, RBM4, PCBP1, EHHADH, LAD1, SEC24C, LLGL2, NADSYN1, RAVER1, GTF2I, SYMPK, SSB,
PIP, BABAM2, RPL23, RPS3A, UBA5, ADD3, SLC2A3, BUB1B, RPS15A, HSPA8, TUBGCP3, RALA, SLC25A1, ADAP1, RAB7A, LRWD1, PCNT, EIF3G, PSMC2, RPS27, ITGB1, DYNC1H1, IPO5, HIP1R, PDXK
